# cellular response to amyloid-beta (GO:1904646)

Organism: Rattus norvegicus
Source: miEAA, GO Annotations indirect mature

microRNAs (27):
rno-miR-1-3p, rno-miR-132-3p, rno-miR-138-5p, rno-miR-139-5p, rno-miR-140-5p, rno-miR-181c-5p, rno-miR-195-5p, rno-miR-199a-5p, rno-miR-200a-3p, rno-miR-206-3p, rno-miR-212-3p, rno-miR-221-3p, rno-miR-221-5p, rno-miR-222-3p, rno-miR-24-3p, rno-miR-27a-3p, rno-miR-29a-3p, rno-miR-30e-5p, rno-miR-320-3p, rno-miR-34a-5p, rno-miR-350, rno-miR-378a-3p, rno-miR-676, rno-miR-7a-5p, rno-miR-7b,
rno-miR-93-5p, rno-miR-9a-5p
